Organism: Homo sapiens
Source: miEAA, NPInter mature

microRNAs (7):
hsa-miR-199a-5p, hsa-miR-129-5p, hsa-miR-543, hsa-miR-485-3p, hsa-miR-9-5p, hsa-miR-539-3p, hsa-miR-487a-3p

microRNA set: AC104695.3
